immunodeficiency 22
Danio rerio, Alliance of Genome Resources disease annotations

A severe combined immunodeficiency characterized by severe combined immunodeficiency, selective CD4 lymphopenia, and lack of CD28 expression on CD8+ T cells that has material basis in homozygous or compound heterozygous mutation in the LCK gene on chromosome 1p35.2.

Identifier: DOID:0111937
Synonyms: IMD22; SCID due to LCK deficiency; SCID due to lymphocyte-specific protein tyrosine kinase deficiency; severe combined immunodeficiency due to LCK deficiency; severe combined immunodeficiency due to lymphocyte-specific protein tyrosine kinase deficiency
Parent terms: is a autosomal recessive disease; is a severe combined immunodeficiency
Evidence codes: IEA electronic annotation

Associated genes (1):
- lck (LCK proto-oncogene, Src family tyrosine kinase): implicated via orthology, IEA based on LCK (Hsa)
